microRNA set: NTMT1
Species: Homo sapiens
Database: miEAA, miRTarBase mature

microRNAs (29):
hsa-miR-6872-3p, hsa-miR-4674, hsa-miR-3622b-3p, hsa-miR-661, hsa-miR-4690-3p, hsa-miR-4433a-5p, hsa-miR-3200-3p, hsa-miR-4662a-5p, hsa-miR-3622a-3p, hsa-miR-1303, hsa-miR-193b-5p, hsa-miR-5685, hsa-miR-3149, hsa-miR-3116, hsa-miR-4437, hsa-miR-10a-5p, hsa-miR-483-5p, hsa-miR-29a-5p, hsa-miR-1915-5p, hsa-miR-6832-5p, hsa-miR-6504-5p, hsa-miR-1224-3p, hsa-miR-7856-5p, hsa-miR-562, hsa-miR-1226-3p,
hsa-miR-3064-5p, hsa-miR-411-5p, hsa-miR-6765-3p, hsa-miR-124-3p
